Organism: Homo sapiens
Source: Harmonizome dataset GO Biological Process Annotations 2023
Set type: biological process
Association: gene-biological process associations from curated gene annotations
Measurement: association by literature curation

Genes (7):
ENPP1, INS, GSK3B, SELENOS, PASK, INPP5K, GSK3A

Gene set: negative regulation of glycogen metabolic process
Any process that stops, prevents, or reduces the frequency, rate or extent of the chemical reactions and pathways involving glycogen. (Gene Ontology, GO_0070874)
Link: http://amigo.geneontology.org/amigo/term/GO_0070874
